GO term: androstan-3-alpha,17-beta-diol dehydrogenase (NAD+) activity
Species: Mus musculus
Database: Gene Ontology annotations
Description: Catalysis of the reaction: NAD+ + androstan-3-alpha,17-beta-diol = 17-beta-hydroxyandrostan-3-one + NADH + H+.
Identifier: GO:0047044
Parent terms: is a steroid dehydrogenase activity, acting on the CH-OH group of donors, NAD or NADP as acceptor
Aspect: molecular function
Evidence codes: IBA biological aspect of ancestor; IDA direct assay; IEA electronic annotation; ISO sequence orthology; ISS sequence or structural similarity

Genes annotated directly (5):
- Rdh5 (retinol dehydrogenase 5): enables, IEA; ISS; ISO
- Dhrs9 (dehydrogenase/reductase 9): enables, IEA; ISS; IBA; ISO
- Hsd17b6 (hydroxysteroid (17-beta) dehydrogenase 6): enables, IDA PMID:10537158; IEA; ISO
- Rdh16 (retinol dehydrogenase 16): enables, IEA; ISO
- Hsd17b10 (hydroxysteroid (17-beta) dehydrogenase 10): enables, IEA

Genes annotated directly: enables, ISO (5):
- Rdh1 (retinol dehydrogenase 1 (all trans))
- Rdh16f2 (RDH16 family member 2)
- Rdh19 (retinol dehydrogenase 19)
- Rdh7 (retinol dehydrogenase 7)
- Rdh9 (retinol dehydrogenase 9)
